Gene set: RNA polymerase II, holoenzyme
Species: Homo sapiens
Database: Harmonizome dataset COMPARTMENTS Text-mining Protein Localization Evidence Scores 2025
Link: http://amigo.geneontology.org/amigo/term/GO:0016591
Set type: cellular component
Association: protein-cellular component associations from automated text-mining of biomedical literature
Measurement: association by text-mining

Genes (1000):
GTF2B, TBP, POLR2A, CDK9, SUPT5H, CTR9, JAG2, TCEA1, TCEA2, CDC73, TCEA3, LEO1, RTF1, SUPT4H1, CDK7, CCNT1, SUPT6H, GTF2F1, POLR2C, H3-7, H3-5, H3-4, GTF2F2, CTDP1, POLR2D,
BRD4, H2BC21, CTCF, RNF20, SETX, ERCC3, POLR2I, TAF1, SUPT16H, SSU72, SETD2, POLR2G, SETD1A, CCNT2, SKIC8, CDK12, RBM8A, POLR2B, PCF11, MYC, CDK8, CCNH, HEXIM1, EP300, CHD1,
NELFE, KAT2B, H2AC20, H2AC19, H2AZ1, POLR2E, TAF2, XRN2, AFF4, UVSSA, GTF2E1, KAT2A, CCNK, POLR2J, CDK13, POLR2M, LARP7, PAF1, ERCC6, TAF4, CHIA, POLI, MEPCE, ELL, SMARCA4,
DOT1L, RPAP2, NRDC, TP53, ELL2, GTF2A2, TAF7, IWS1, CPSF3, POLR2H, MED26, MLLT1, POLR2F, TASP1, RPS5, TAF6, GTF2H1, TAF11, MED17, MED14, HDAC1, BTAF1, WDR82, GTF3C1, GTF2H4,
SSRP1, ERCC2, GTF2E2, CCNC, POLR2K, BRCA1, SRSF1, KMT2A, EXOSC10, MLLT3, INTS11, MED12, H4C7, MNAT1, TAF9, TAF12, H2BC1, MED18, H2BC18, XPA, H2BW2, H2BW1, H2BC9, H2BK1, H2BC14,
H2BC13, H2BC12L, H2BC3, H2BC17, H2BC26, H2BC15, DICER1, POLR1G, H2BC11, EZH2, H2BC5, CSTF2, CDK19, H2BC12, H2BC4, RAD21, YY1, LSM2, MED15, HDAC9, MED13, GAPDH, HEXIM2, GTF2H3, NELFB,
DROSHA, POLR3D, TAF5, WDR5, ATM, MORF4L1, KAT5, SRSF2, CDK2, TAF3, TBPL1, BDP1, POU5F1, SMARCA2, TOP1, DR1, SUB1, AFF1, PRKDC, HDAC2, LGALS4, SMARCA5, GTF2H5, HDAC3, HTATSF1,
RECQL5, TAF10, MED6, CCNL2, CPSF2, PYCR1, EHMT2, MED8, CFAP20, POLR1H, NANOG, TP53BP1, PSIP1, HNRNPC, DHX9, POLR2L, RNF40, ELOA2, BRD2, RPRD1B, MTREX, CSTF1, INTS9, ESR1, NXF1,
SMARCA1, RAD51, ELOA, PAPOLG, RPRD1A, TAF8, SOX2, SUV39H1, MED23, CDK1, SRCAP, RBBP5, SLCO6A1, CXCL1, GTF2A1, PAPOLB, INTS6, CPSF1, MED7, TBPL2, DNMT1, XRN1, RNF2, POLR3K, INTS1,
U2AF2, GTF2H2, PAPOLA, FOS, H1-0, KDM1A, TAF13, DDB1, HNMT, MED22, CTCFL, THOC2, PCNA, ELOF1, ASH2L, PARP1, INTS3, CSTF3, INTS4, TRIM28, GPN1, MED11, CCND1, XRCC6, PCLAF,
NCBP2, DDB2, ERCC1, HDAC8, CPSF6, CREBBP, MED29, BRCA2, SUZ12, PABPN1, MED19, HOXA9, DIS3, NCOR1, CTNNB1, HNRNPDL, RAD23B, AGO1, TCERG1, AGO2, METTL3, SYMPK, PEX6, RAD52, BRD3,
GPN3, TRRAP, H2AX, DGCR8, SCAF8, MED31, MED9, MED21, DNMT3A, DNAH8, FUS, PPP1R10, HSPA4, CPSF4, NONO, SMC3, CHEK1, INTS13, BARD1, DDX5, CARM1, CDK4, NCBP1, CHEK2, E2F1,
XRCC5, CDPF1, MYCN, INTS14, WDR33, BABAM2, MDM2, KMT2C, RRN3, GPN2, NIPBL, BANF1, DDX39B, INTS8, TOP2A, RBBP8, DNMT3B, SFPQ, SNW1, CDK6, CCNA2, SETD5, CBX3, PIWIL1, JUN,
YEATS4, MCL1, MED16, PABPC1, ALYREF, ERCC8, EWSR1, MED27, PIWIL4, CBX5, CHD4, ZNF143, XAB2, SIRT1, MED20, CLCF1, KDM6A, SETDB1, GATA1, KLF4, MED4, DDX56, KHDRBS1, CCNA1, SMARCC1,
GTF3A, DRAP1, SIN3A, POLR3C, CTDSP1, RAD50, HCFC1, URI1, FOXA1, UBTF, PRMT1, PRMT5, KDM4A, CREB1, LOC102723407, SETD1B, STUB1, RUVBL1, TDRD3, HNRNPA1, INTS5, MED10, MYB, YTHDC1, CD4,
ISYNA1, HNRNPU, MYOD1, MDC1, USP7, RNF168, SERPINA2, CHD7, PHGDH, RUNX1, XRCC4, DNAJC5, HNRNPL, CUL4A, PHAX, SCAF4, SPI1, SRRT, UBE2A, RUVBL2, NUDT21, MAF1, CNOT4, HNRNPK, CENPA,
ZCCHC7, SRSF3, THOC1, KDM5A, PHF5A, JARID2, H1-2, BRDT, XPO1, SIRT2, RPRD2, RBPJ, NPM1, CTDSPL2, NSD2, TAF7L, POLR1D, AKT1, HSP90AA1, RBMX, TET1, NSD1, RNF8, FBL, MEN1,
HSP90AB1, SNRNP70, MDFIC, NFKB1, SMARCB1, TAL1, ENY2, DAND5, STAT3, EGR1, SHPRH, INTS12, MEIS1, UPF1, MLLT10, EXOSC3, RBM7, FANCD2, EXO1, SNAPC1, TENT4A, SMC1A, TNF, CDKN2A, ADH1A,
PCIF1, KDM5B, CNOT1, ZNF569, MTOR, RBBP6, MED24, HMGN1, JMJD6, ETS1, ESRRB, ELAVL1, RELA, PGK1, POLR3E, MECP2, PRPF40A, MED13L, MED30, RNPS1, KAT6A, POLR3F, SDHC, XRCC1, CPSF7,
EP400, METTL14, SUMO1, FEN1, BPTF, POTEF, PIK3CA, KDM6B, RCOR1, ELL3, TCHP, NEDD4L, FBXW7, INTS10, UBE2I, POLR3G, NUP98, NR3C1, ZCCHC8, RING1, SGF29, KMT2E, INO80C, CNOT2, CHD8,
PPEF1, NUCB1, KDM2B, DDX17, ATRX, COMMD3-BMI1, FBF1, SRSF10, TMC6, H1-3, PIK3CG, ZFC3H1, ZNF763, HNRNPA2B1, BCL2, THOC3, ABL1, CLSTN1, STAT1, CETN2, CCNL1, ZNF629, ZNF44, ZNF501, PTEN,
TOP3B, XPO5, RPAP1, ZNF436, PIK3CB, WRN, CNOT3, EED, CTDSP2, SNRPA, U2AF1, DDX1, TOP2B, DDX23, AICDA, POLR1F, EIF4A3, LMNB1, GTF2I, POLR1E, EGFR, AFF2, TGFB1, KLF1, ARID1A,
ZBED1, NSD3, DCP2, ZNF326, NCOA3, EIF4E, PHF3, SIRT6, SLBP, ELP3, NEDD4, STON1-GTF2A1L, APOBEC3G, HIF1A, GREB1, EGF, XPC, ZC3H4, POLR1B, PXDN, CCNB1, SNAPC3, TBL1X, SLC7A6OS, PXDNL,
IGF2, YTHDF2, USP22, HOXA7, PAICS, YBX1, OGG1, NAB2, ASH1L, DPY30, TAF1A, CDK11B, GLYATL1, PTBP1, ZNF609, SAMHD1, AURKB, PTER, RPAP3, MED12L, AGO4, IFNB1, CHD6, FOSL1, ATXN7,
ZUP1, POLR3A, CCL1, BAZ1A, SETD7, PNKP, RBBP4, RAD18, EHMT1, HDGFL2, CEBPA, INTS2, TOP1MT, ZMYND8, HNRNPH1, GADD45A, ERCC4, CDKN1B, THRAP3, HIRA, CMTR1, USF1, BCL11B, ALKBH5, RBX1,
WAPL, ZPR1, FTO, TERF1, PRMT6, KAT7, NELFCD, PCGF1, PEX12, CDK10, KDELR2, CUL3, PHF6, CBX1, CHD3, THOC5, YTHDF3, PPM1G, WTAP, CASP3, DIDO1, ERBB2, SAP30, PPP1R8, APEX1,
USP28, MBNL1, TTF2, DXO, CLEC14A, FOXM1, H1-4, SUPT20H, EXOSC9, CUL5, TAF9B, AQR, CNOT6, PIF1, DHFR, IFNG, UBE2B, NF1, SRSF7, SRF, ADAR, PAXIP1, KDM5C, STN1, DHX16,
WEE1, SEC14L3, TARDBP, IL6, PLK1, SF3B1, LRIG1, KDM4C, CPEB1, CTBP1, RNASE7, FOXO3, FIP1L1, PPP1CA, GATA4, ATXN7L3, CDK3, PHF8, SMARCE1, TFPI, RAD9A, MXI1, MATR3, NFYA, KDM2A,
MAZ, GATA2, GATA3, ASCC3, GGH, TET2, DDX3X, BCL2L1, IKZF1, VIRMA, USF2, SRC, UBE2K, EIF4G1, PAX5, HJURP, TDG, EEF1A1, NRDE2, IRF3, SMN2, KDM3A, SAFB, CDK5, YEATS2,
JUND, REST, MAPK3, GSK3B, CTDSPL, RSF1, SMN1, FMR1, DMAP1, SNRPC, SMARCC2, CAMKMT, FOXO1, HNRNPH2, ARSK, LEF1, PBRM1, HPRT1, MYOG, IRF4, THOC6, AGO3, PRDM14, EIF4G2, SLC6A4,
ELOB, HNRNPM, TAF1B, TERT, CNOT9, SART3, ILF3, KMT5A, RB1, INTS7, PEX2, ZMYND11, PCGF2, ANXA5, RBM15, IL2, DDX39A, CD8A, EZH1, EIF2AK2, YTHDF1, H1-10, ASF1A, RIGI, KAT8,
MPHOSPH8, RBM23, SMYD3, BMAL1, SMARCAD1, TOPBP1, ASCC1, MMS19, RNASEH1, RRM1, ACIN1, BCL9, POLRMT, TASOR, NCOA6, UHRF1, HNRNPLL, RBMXL1, HUWE1, SOX9, CD44, STAT5B, MUS81, PIAS1, FANCI,
TRIP4, INS, KMT2D, CDC6, STAT5A, TADA3, SRSF6, TDP1, SMAD3, ATF3, IGF2BP1, ATRIP, MAPK1, VCP, DNMT3L, SF3B3, TAF15, SNAPC4, DYRK1A, TBX3, FANCM, RECQL, BAZ1B, RTRAF, FOXA2,
RYBP, CLOCK, MBNL2, UNG, CDYL, SKIC2, POLL, RBBP7, CDKN2C, ADCY10, FBP1, PSMC5, ARID1B, ZC3H13, E2F4, NEIL1, CDK11A, FAM120C, TFF1, PSPC1, DAXX, RARA, TARBP2, RNMT, DEFB1,
NXT1, UBLCP1, SEM1, PARN, NOTCH1, PGR, SMC5, BCL2L11, CDKN2B, IRF1, SNAI1, NFKBIA, UBE2E1, EFTUD2, SENP3, CBX2, TOX4, ELP4, KDM4B, HNRNPF, MAGOHB, SPTY2D1, TAF5L, EIF4A1, ERCC5,
NPAS4, CDC7, CUL1, SNRNP200, HDAC4, SMYD2, MEAF6, LGALS7B, CCND2, LMNB2, CDC27, FZR1, HNRNPD, SALL4, COIL, UXT, CUL4B, UBN1, MAP2K1, YAP1, DHX15, BRF1, BRD7, NFYB, BBOX1,
SF3A2, RPL3, CEBPB, CCNE1, RPL13A, PPARG, SKP1, SIRT7, GLI2, GATA6, GTF3C5, PIH1D1, PRDM2, YTHDC2, LIF, TRAPPC5, CENPC, XIAP, MAU2, KMT2B, LMO2, ZC3H8, EIF4A2, BLTP2, CSDC2,
MRGBP, SAMD4A, RRM2, IL1B, KMT5C, ALKBH1, SNAPC2, DIS3L2, DNA2, PNN, MBNL3, MSH3, AEBP2, MAT2A, MSH2, BCL6, DKC1, METTL16, HBB, CENPB, RPS6KA5, MYBL2, CDC25A, CBX8, TCF12,
ASF1B, RPL30, ZEB1, TNRC6A, SHH, NUP153, NELFA, SET, ACTL6A, LIG4, EDF1, PFDN2, SRSF5, CDC5L, KHSRP, KDM3B, CTDNEP1, PDS5A, FANCA, SPO11, PRPF19, IFNA1, KAT6B, HOXA10, KDM4D,
CDA, H1-1, TRIM24, SMG1, IFIT1, TBL1XR1, LUC7L, PRPF3, L3MBTL1, CDKN3, TUT1, UIMC1, LIN28A, HDAC6, EBF1, SETMAR, IER5, ANKRD52, AVPI1, RPLP0, SAP18, H1-5, H2AZ2, AFF3, TRIM33
